impotence
Homo sapiens, Harmonizome dataset HPO Gene-Disease Associations

Link: http://compbio.charite.de/hpoweb/showterm?id=HP:0000802
Set type: phenotype
Association: gene-phenotype associations by mapping disease genes to disease phenotypes
Measurement: association by data aggregation

Genes (7):
ABCD1, FMR1, GUCY1A1, HEXB, HFE, LMNB1, TTR
